Organism: Homo sapiens
Source: ChEA3 tissue library, pancreas
Content: genes co-expressed with the factor in samples of this tissue

Co-expressed genes (300):
E4F1, RAB40C, UBALD1, ZGPAT, CAPN10, RABEP2, ZNF213, KMT2B, OGFR, PNKP, CIAO3, BRF1, LZTS2, CAPN15, SIGIRR, PIGQ, REXO1, FAAP100, DGKQ, RHOT2, BRAT1, ZNF444, SPSB3, TBC1D17, ANKS3,
FLYWCH1, HGS, DUS1L, INTS11, C1orf159, TBC1D10B, DHX34, RABL6, WDR24, MAP2K7, STK11, AXIN1, CCDC9, AGAP3, CLASRP, CTDSP1, MAP3K11, SLX1A, FZR1, MED25, LIME1, RFNG, XAB2, SIRT7, DDX51,
BICRA, ZNF579, CC2D1A, SELENOO, ADAT3, PNPLA2, POLRMT, ZNF500, KMT5C, PRKD2, PPP1R12C, PACS2, CEP131, ELMO3, SHARPIN, SF3A2, CSNK1G2, UCKL1, PLEKHH3, ZFTRAF1, SLC12A9, RFX1, MTA1, WASHC1, MIIP,
PRR12, MBD3, NFKB2, PIDD1, EME2, IDUA, D2HGDH, ZBTB7A, KIFC2, INO80B, RPUSD1, GSDMD, ARHGEF16, MIB2, TSNARE1, APBA3, DMWD, HSF1, IGHMBP2, DCAF15, VPS9D1, SIRT6, TRIM11, RASSF7, POLM,
ERF, FBXL6, ZNF707, ALDH16A1, CLCN7, WDR90, TAFAZZIN, GLI4, PPP1R16A, ZNF865, RNPEPL1, SH2B1, ZNF598, CNKSR1, ZNF517, ZNF316, LRSAM1, IL17RC, MIER2, HDAC10, CACTIN, ZNF513, FASTK, GTF2IRD1, STK25,
MIGA2, PROSER3, CTBP1, TRABD, LMF2, TSC2, ADCK5, LRRC14, SULT1A3, MTG2, NAA60, WASH7P, EML3, ZNF653, BCAR1, CRACR2B, BTBD2, TRMT1, DENND6B, SIX5, SPATA20, TMEM259, FCSK, ZNF768, DGAT1,
FAM3A, MROH1, ANAPC2, TSEN54, CCDC142, ARFGAP1, IRF3, ANKRD13D, MZF1, ABHD17A, MNT, GAK, EPN1, RNF31, TEPSIN, ZDHHC8, ANKRD11, LRRC56, INO80E, PFKL, AC093838.4, INPP5E, IRF7, GRK2, WASH3P,
SYMPK, NELFA, TMC4, PLEKHN1, LCAT, GET4, ZNF276, TRMT61A, TRADD, LLGL2, DVL1, ATAD3B, FBXL8, TRMT2A, ZBTB7B, SPPL2B, TECPR1, SAMD10, HAGHL, PICK1, MGRN1, LRRC45, BICDL2, SLC67A1, PKD1P6,
STRN4, UNKL, RNF126, ASB6, ZBTB48, ARHGEF1, COQ8B, CCDC57, NUBP2, ZMIZ2, TELO2, NAPRT, PTOV1, PHRF1, SLC75A1, TCIRG1, PRKRIP1, EVI5L, SH3GLB2, CDC37, SCRIB, FBRS, CARD10, RP11-274B21.3, EGLN2,
FO538757.1, RDH13, ARRDC1, MICALL2, MAPK8IP3, GATD1, SNAPC4, FBXO46, SHROOM1, FBXW5, SCAF1, TMUB1, YJU2B, PRR5, CROCC, MVP, PHKG2, MARK2, ATP13A1, RTEL1, SPRN, ESRRA, ANKMY1, GGA1, FKBP8,
POLL, DECR2, SAP25, TRPM4, CDK11B, RHBDF2, TPRN, FHIP2B, KLHL17, RP4-583P15.15, LRFN4, EPS8L2, SACK1E, STX4, SNRNP70, TUT1, SPNS1, ZACN, TRAF2, FBF1, GFUS, TRIP10, MRI1, DGKZ, WDR13,
SSH3, ZNF526, VPS28, PPP1R37, PKP3, PWWP2B, ZNF335, NR1H2, SLC27A1, PGAP6, FHOD1, DOCK6, MYL5, TMCO4, TUBGCP6, CBLC, SLC2A4RG, TRAPPC14, CCHCR1, TRIM47, WASH6P, SLC26A1, SLC26A6, DTX2P1, ACBD4

Transcription factor: ZNF205 (zinc finger protein 205)
